# telomerase RNA binding

Organism: Homo sapiens
Source: Harmonizome dataset GO Molecular Function Annotations 2025
Set type: molecular function
Association: gene-molecular function associations from curated gene annotations
Measurement: association by literature curation

Genes (22):
DCP2, DHX36, DKC1, EXOSC10, GAR1, HNRNPC, HNRNPU, NAF1, NHP2, NOP10, PARN, PINX1, SMG5, SMG6, SMG7, SNRPB, SNRPD3, TENT4B, TEP1, TERT, WRAP53, XRN1

Link: http://amigo.geneontology.org/amigo/term/GO:0070034
